Organism: Homo sapiens
Source: Enrichr library PhenGenI Association 2021
Set type: genes mapped to variants associated with a trait
Resource: https://www.ncbi.nlm.nih.gov/gap/phegeni

Genes (115):
ETAA1, ARRB1, PMFBP1, EYA2, RPL17P25, LINC01095, SNRPEP8, MIR4465, RPL26P32, RPL13AP22, PPARGC1A, TTC6, MPZL3, NIPAL2, PKD1L1, VWC2, CRHBP, LINC00511, SGCZ, RPL39P27, FBXO8, OR2Y1, ZNF474, MACIR, RPL10AP12,
PCDH15, ARHGAP29, TENT5A, NUDT12, IFNGR1, SLC35F1, LINC00587, LOC339529, AGBL1, LINC00290, AHCYP3, TAF1C, ASAH2, THSD4, SEC31B, RPS26P28, DYNC1I2P1, ARL2BPP7, MGAT1, JADE1, C1D, RPL7P38, ADAM12, PGRMC2, TMEM182,
DNMT1, PHF10, ZNF827, AGO2, CD44, RNA5SP180, OVOS2P, DAB2IP, IGF1, CYP7B1, LINC00485, RPL31P41, MTAP, ZNF626, HIGD1AP18, MIR1343, VTA1, S100Z, RANP6, KRAS, IRF8, PIEZO2, CYP19A1, TTLL11, TCP1P2,
GRIN2A, MEF2C-AS1, UBXN2B, SLC25A5P7, JAZF1, DNAAF1, ENPP7, CDC42P6, LINC02089, PKIA, CA10, KRT18P18, EGFEM1P, GJA1, LOC90768, RPS3AP24, S1PR2, STOX2, CDC14C, KCNS2, EFCAB11, TMC6, ADARB2, KLRD1, DPPA3,
PLCXD3, GOLIM4, GDF3, LOX, NELL1, AGBL1-AS1, MEF2C, FMN2, ARMC9, KHSRPP1, MIPEPP3, RPL26P26, ZDHHC2, OLIG3, LOC101927998

Gene set: Hydrochlorothiazide
